Organism: Homo sapiens
Source: miEAA, NPInter mature

microRNAs (19):
- hsa-miR-1271-5p
- hsa-miR-140-3p
- hsa-miR-3164
- hsa-miR-339-3p
- hsa-miR-548a-5p
- hsa-miR-548b-3p
- hsa-miR-548c-3p
- hsa-miR-548d-3p
- hsa-miR-548h-5p
- hsa-miR-548i
- hsa-miR-548j-5p
- hsa-miR-548k
- hsa-miR-548w
- hsa-miR-559
- hsa-miR-616-3p
- hsa-miR-653-5p
- hsa-miR-654-3p
- hsa-miR-664a-3p
- hsa-miR-96-3p

microRNA set: NIT1
